Continuous Tremor
Homo sapiens, DisGeNET, curated associations

UMLS: C0234371
Class: Sign or Symptom

Associated genes (9):
- ACHE (acetylcholinesterase (Yt blood group)): score 0.30; CTD; 1 papers
- ADORA2A (adenosine A2a receptor): score 0.30; CTD; 1 papers
- ADRB2 (adrenoceptor beta 2): score 0.30; CTD; 4 papers
- ATP7A (ATPase copper transporting alpha): score 0.30; CTD; 1 papers
- CHRM4 (cholinergic receptor muscarinic 4): score 0.30; CTD; 1 papers
- CYP2D6 (cytochrome P450 family 2 subfamily D member 6 (gene/pseudogene)): score 0.30; CTD; 1 papers
- HTR1A (5-hydroxytryptamine receptor 1A): score 0.30; CTD; 1 papers
- SCN8A (sodium voltage-gated channel alpha subunit 8): score 0.30; CTD; 1 papers
- TRH (thyrotropin releasing hormone): score 0.30; CTD; 2 papers
